Organism: Mus musculus
Source: miEAA, NPInter mature

microRNAs (14):
- mmu-miR-130a-3p
- mmu-miR-301a-3p
- mmu-miR-28a-3p
- mmu-miR-325-3p
- mmu-miR-721
- mmu-miR-666-3p
- mmu-miR-33-3p
- mmu-miR-708-3p
- mmu-miR-19b-3p
- mmu-miR-19a-3p
- mmu-miR-301b-3p
- mmu-miR-130b-3p
- mmu-miR-383-5p
- mmu-miR-202-3p

microRNA set: Ldhb
